Organism: Saccharomyces cerevisiae
Source: YeastCyc, ConsensusPathDB

Genes (5):
- VIP1 (inositol polyphosphate kinase VIP1)
- PLC1 (phosphatidylinositol phospholipase C)
- IPK1 (inositol pentakisphosphate 2-kinase)
- ARG82 (inositol polyphosphate multikinase)
- KCS1 (inositol polyphosphate kinase KCS1)

Pathway: inositol phosphate biosynthesis
